Organism: Homo sapiens
Source: Gene Ontology annotations
Aspect: biological process
Evidence codes: IC inferred by curator; IDA direct assay; IEA electronic annotation; IMP mutant phenotype; ISS sequence or structural similarity; NAS non-traceable author statement

Genes annotated directly (14):
- CAMP (cathelicidin antimicrobial peptide): involved in, IEA
- CARD9 (caspase recruitment domain family member 9): involved in, IMP PMID:26961233
- CD80 (CD80 molecule): involved in, NAS PMID:9915850
- IL12B (interleukin 12B): involved in, IDA PMID:20027291
- IL17D (interleukin 17D): involved in, IDA (part of endothelial cell) PMID:12097364
- IL18 (interleukin 18): involved in, IDA PMID:20027291
- IL1B (interleukin 1 beta): involved in, IDA PMID:20027291
- IL23A (interleukin 23 subunit alpha): involved in, IDA PMID:20027291
- IL23R (interleukin 23 receptor): involved in, IC PMID:20027291
- ISL1 (ISL LIM homeobox 1): involved in, ISS; IEA
- LILRA2 (leukocyte immunoglobulin like receptor A2): involved in, IMP PMID:22479404
- PAEP (progestagen associated endometrial protein): involved in, IDA PMID:19945098
- RIGI (RNA sensor RIG-I): involved in, IDA PMID:24409285
- TLR9 (toll like receptor 9): involved in, IDA PMID:24409285

GO term: positive regulation of granulocyte macrophage colony-stimulating factor production
Any process that activates or increases the frequency, rate, or extent of granulocyte macrophage colony-stimulating factor production.
Identifier: GO:0032725
Synonyms: positive regulation of GM-CSF production; positive regulation of granulocyte macrophage colony stimulating factor production; up regulation of granulocyte macrophage colony-stimulating factor production; up-regulation of granulocyte macrophage colony-stimulating factor production; upregulation of granulocyte macrophage colony-stimulating factor production
Parent terms: is a positive regulation of cytokine production; is a regulation of granulocyte macrophage colony-stimulating factor production; is a positive regulation of protein metabolic process
Regulates: positively regulates granulocyte macrophage colony-stimulating factor production
